TMEM87A (Homo sapiens): relations recorded in curated interaction databases

TMEM87A interacts with ACKR2 (BioGRID) [PMID 33961781]; ADAM21 (BioGRID) [PMID 33961781]; ADGRE5 (BioGRID) [PMID 33961781]; ADORA2B (BioGRID) [PMID 33961781]; AGPAT1 (BioGRID) [PMID 33961781]; AGPS (BioGRID) [PMID 26344197]; APLNR (BioGRID) [PMID 33961781]; ARF6 (BioGRID) [PMID 34079125]; ARFGEF1 (BioGRID) [PMID 35271311]; ARSK (BioGRID) [PMID 33961781]; ATP2A3 (BioGRID) [PMID 33961781]; ATP5F1C (BioGRID) [PMID 33961781]; ATP5PF (BioGRID) [PMID 33961781]; ATP6V0C (BioGRID) [PMID 33961781]; B3GAT1 (BioGRID) [PMID 34079125]; B4GAT1 (BioGRID) [PMID 33961781]; BET1 (IntAct/BioGRID) [PMID 29568061]; BMP8A (BioGRID) [PMID 33961781]; BTNL8 (IntAct/BioGRID) [PMID 26186194, 28514442]; C3orf38 (BioGRID) [PMID 33961781]; CANX (BioGRID) [PMID 35271311]; CAV1 (BioGRID) [PMID 34079125]; CCR6 (BioGRID) [PMID 33961781]; CDC42 (BioGRID) [PMID 31871319]; CDH1 (BioGRID) [PMID 25468996].
TMEM87A interacts with CELSR1 (BioGRID) [PMID 33961781]; CERCAM (BioGRID) [PMID 33961781]; CHID1 (BioGRID) [PMID 33961781]; CHRNA5 (BioGRID) [PMID 33961781]; CLEC4D (BioGRID) [PMID 34709727]; CLPP (BioGRID) [PMID 32628020]; CLSTN1 (BioGRID) [PMID 33961781]; CMKLR1 (BioGRID) [PMID 33961781]; CPE (BioGRID) [PMID 33961781]; CRTAP (BioGRID) [PMID 33961781]; CSPG4 (BioGRID) [PMID 33961781]; CXADR (BioGRID) [PMID 34079125]; DDX39A (BioGRID) [PMID 32393512]; DIRAS3 (BioGRID) [PMID 34079125]; DUOXA2 (BioGRID) [PMID 33961781]; EBAG9 (BioGRID) [PMID 34079125]; EDEM2 (BioGRID) [PMID 33961781]; EDEM3 (BioGRID) [PMID 33961781]; EDNRA (BioGRID) [PMID 33961781]; ELOVL5 (BioGRID) [PMID 34079125]; ENTPD2 (BioGRID) [PMID 33961781]; ENTPD7 (BioGRID) [PMID 33961781]; ERAP1 (IntAct/BioGRID) [PMID 28514442, 33961781]; ERGIC3 (IntAct/BioGRID) [PMID 26186194, 28514442, 33961781]; FGFR3 (BioGRID) [PMID 33961781].
TMEM87A interacts with FGFR4 (BioGRID) [PMID 33961781]; FPR2 (BioGRID) [PMID 33961781]; GALNT18 (BioGRID) [PMID 33961781]; GAS6 (BioGRID) [PMID 33961781]; GJA1 (BioGRID) [PMID 34079125]; GJD3 (BioGRID) [PMID 34079125]; GLRA2 (IntAct/BioGRID) [PMID 26186194, 28514442]; GOLGA1 (BioGRID) [PMID 34079125]; GPBAR1 (BioGRID) [PMID 33961781]; GPR17 (BioGRID) [PMID 33961781]; GPR182 (BioGRID) [PMID 33961781]; GUSB (BioGRID) [PMID 33961781]; HLA-DQB1 (BioGRID) [PMID 33961781]; HNF4A (BIND) [PMID 14988562]; HRAS (IntAct/BioGRID) [PMID 30194290]; HSD3B7 (BioGRID) [PMID 34079125]; HTR1B (BioGRID) [PMID 33961781]; HTR3C (BioGRID) [PMID 26186194]; IFITM1 (BioGRID) [PMID 34709727]; IL17RA (BioGRID) [PMID 33961781]; INTS14 (BioGRID) [PMID 33961781]; IPPK (IntAct/BioGRID) [PMID 28514442, 33961781]; JAG2 (BioGRID) [PMID 33961781]; KCNK1 (BioGRID) [PMID 33961781]; KCNK4 (BioGRID) [PMID 33961781].
TMEM87A interacts with KLHL22 (BioGRID) [PMID 33961781]; KLK6 (BioGRID) [PMID 33961781]; KRAS (IntAct/BioGRID) [PMID 30194290, 34079125]; LAMA3 (BioGRID) [PMID 33961781]; LAMB2 (BioGRID) [PMID 33961781]; LAMB3 (BioGRID) [PMID 33961781]; LAMP1 (IntAct/BioGRID) [PMID 29568061, 34079125]; LAMP2 (BioGRID) [PMID 34079125]; LAMP3 (BioGRID) [PMID 34079125]; LAMTOR1 (BioGRID) [PMID 34079125]; LMAN1 (BioGRID) [PMID 34079125]; LOXL2 (BioGRID) [PMID 33961781]; LPAR1 (IntAct/BioGRID) [PMID 26186194, 28514442, 33961781]; LRP5 (BioGRID) [PMID 33961781]; MAN2B2 (BioGRID) [PMID 33961781]; MANBA (BioGRID) [PMID 33961781]; MARCKS (BioGRID) [PMID 34079125]; MDM2 (IntAct) [PMID 20195357]; METRNL (BioGRID) [PMID 33961781]; MIA3 (BioGRID) [PMID 33961781]; MICA (BioGRID) [PMID 33961781]; NAAA (BioGRID) [PMID 33961781]; NAGA (BioGRID) [PMID 33961781]; NAGLU (BioGRID) [PMID 33961781]; NOMO1 (BioGRID) [PMID 33961781].
TMEM87A interacts with NPTN (BioGRID) [PMID 33961781]; NRAS (IntAct/BioGRID) [PMID 30194290, 30639242]; NUP155 (BioGRID) [PMID 34079125]; OAF (BioGRID) [PMID 33961781]; OCLN (BioGRID) [PMID 34079125]; OR1D4 (BioGRID) [PMID 33961781]; OTULINL (BioGRID) [PMID 31056421]; OXSR1 (BioGRID) [PMID 33961781]; P2RY1 (BioGRID) [PMID 33961781]; P2RY2 (BioGRID) [PMID 33961781]; P3H4 (BioGRID) [PMID 33961781]; PC (BioGRID) [PMID 33961781]; PCSK6 (BioGRID) [PMID 33961781]; PCSK9 (BioGRID) [PMID 33961781]; PIGN (BioGRID) [PMID 33961781]; PLXNA1 (BioGRID) [PMID 33961781]; POMGNT2 (BioGRID) [PMID 33961781]; POTEF (BioGRID) [PMID 33961781]; RAB11A (BioGRID) [PMID 34079125]; RAB2A (BioGRID) [PMID 34079125]; RAB35 (BioGRID) [PMID 34079125]; RAB3B (BioGRID) [PMID 34079125]; RAB4A (BioGRID) [PMID 34079125]; RAB5A (BioGRID) [PMID 34079125]; RAB5C (BioGRID) [PMID 34079125].
TMEM87A interacts with RAB7A (BioGRID) [PMID 34432599]; RAB9A (BioGRID) [PMID 34079125]; RAC2 (BioGRID) [PMID 31871319]; RHOA (BioGRID) [PMID 31871319]; RHOB (BioGRID) [PMID 31871319, 34079125]; RHOC (BioGRID) [PMID 31871319]; RHOD (BioGRID) [PMID 31871319]; RHOG (BioGRID) [PMID 31871319]; RHOH (BioGRID) [PMID 31871319]; RND2 (BioGRID) [PMID 31871319]; RPN1 (BioGRID) [PMID 34079125]; S1PR4 (BioGRID) [PMID 33961781]; SCARA3 (BioGRID) [PMID 33961781]; SCN3B (IntAct/BioGRID) [PMID 28514442, 33961781]; SEMA6B (BioGRID) [PMID 33961781]; SFTPC (BioGRID) [PMID 33961781]; SIGMAR1 (BioGRID) [PMID 33961781]; SLC22A4 (BioGRID) [PMID 33961781]; SLC22A9 (IntAct/BioGRID) [PMID 28514442, 33961781]; SLC39A4 (BioGRID) [PMID 33961781]; SLC7A14 (BioGRID) [PMID 33961781]; SLC9A6 (IntAct/BioGRID) [PMID 28514442]; SNX1 (IntAct/BioGRID) [PMID 28514442, 33961781]; SPCS2 (BioGRID) [PMID 26344197]; SRP14 (BioGRID) [PMID 33961781].
TMEM87A interacts with STX6 (BioGRID) [PMID 34079125]; STX7 (BioGRID) [PMID 34079125]; SUN2 (BioGRID) [PMID 33961781]; SYNGR1 (BioGRID) [PMID 33961781]; SYP (IntAct/BioGRID) [PMID 28514442, 33961781]; TFRC (BioGRID) [PMID 34709727]; TGOLN2 (IntAct/BioGRID) [PMID 29568061, 35696571]; TIMP1 (BioGRID) [PMID 33961781]; TLL2 (BioGRID) [PMID 33961781]; TMEM131 (BioGRID) [PMID 33961781]; TMEM132A (BioGRID) [PMID 33961781]; TMEM17 (IntAct/BioGRID) [PMID 26638075]; TMEM184A (BioGRID) [PMID 33961781]; TMEM216 (IntAct/BioGRID) [PMID 26638075]; TMEM63A (BioGRID) [PMID 33961781]; TMPRSS11B (BioGRID) [PMID 34709727]; TMT1A (BioGRID) [PMID 34079125]; TOR1B (BioGRID) [PMID 33961781]; TOR3A (BioGRID) [PMID 33961781]; TRIM67 (BioGRID) [PMID 36215168]; TRMT44 (BioGRID) [PMID 33961781]; TSPAN15 (BioGRID) [PMID 33961781]; TSPAN17 (BioGRID) [PMID 33961781]; TSPAN5 (IntAct/BioGRID) [PMID 26186194, 28514442, 33961781]; TSPAN8 (BioGRID) [PMID 33961781].
TMEM87A interacts with TTC17 (BioGRID) [PMID 33961781]; TTYH1 (BioGRID) [PMID 33961781]; UBR3 (BioGRID) [PMID 33961781]; UPK1A (IntAct/BioGRID) [PMID 28514442]; UPK2 (BioGRID) [PMID 33961781]; USP7 (BioGRID) [PMID 25925205]; VIPR1 (BioGRID) [PMID 33961781]; VWDE (BioGRID) [PMID 33961781]; ZFPL1 (BioGRID) [PMID 34079125].